Organism: Homo sapiens
Source: DisGeNET, all sources
Class: Anatomical Abnormality

Score 0.1 to 0.3 (10):
CD28, CTLA4, PEX1, PEX6, RPL26, VAMP1, TNFRSF1B, TTN, SRCAP, TTN-AS1

Disease: Abnormal eyelid morphology
UMLS: C4021803
